acquired thrombocytopenia
Drosophila melanogaster, Alliance of Genome Resources disease annotations

Identifier: DOID:11126
Synonyms: secondary thrombocytopenia
Parent terms: is a thrombocytopenia
Evidence codes: IEA electronic annotation

Associated genes (2):
- MRP (Multidrug-Resistance like Protein 1): implicated via orthology, IEA based on ABCC2 (Hsa)
- su(r) (suppressor of rudimentary): implicated via orthology, IEA based on DPYD (Hsa)
